Menke-Hennekam Syndrome 1
Homo sapiens, Rat Genome Database disease ontology annotations

Identifier: DOID:9008974
Synonyms: CREBBP-RELATED DISORDER; MKHK1
Parent terms: is a Menke-Hennekam Syndrome
Evidence codes: IAGP association of genotype and phenotype

Genes annotated directly (1):
- CREBBP (CREB binding lysine acetyltransferase): IAGP from ClinVar; IAGP from OMIM; IAGP from ClinVar PMID:11023789; 8 more
